# Intraocular pressure disorder

Organism: Homo sapiens
Source: DisGeNET, all sources
Class: Disease or Syndrome

Score 0.1 to 0.3 (3):
- MYOC (myocilin)
- PLXNA2 (plexin A2)
- RPS19 (ribosomal protein S19)

Score below 0.1, mostly text-mined (300):
VEGFA, CYP1B1, OPA1, ADRB2, BDNF, TGFB2, APOE, IL6, SHBG, OPTN, ABCA1, CAV1, DBP, SLC1A1, GAS7, SELENBP1, CCHCR1, ACTB, AGT, AKR1B1, CAV2, CYP2D6, COCH, FDXR, FN1,
GHSR, SIX6, MAPK8, REN, SFRP1, TNF, GLYAT, MMRN1, TMCO1, WDR36, ABO, AGTR1, ALB, BMP2, CACNA1C, CACNA2D1, CDK9, CDKN2A, CEBPB, CNR1, CRK, MAPK14, CSF2, EDN1, EDNRB,
GAP43, GFAP, GPR18, NR3C1, ICA1, IL1B, KCNK2, LAMP1, LAMC2, LMX1B, LOXL1, MMP2, NFE2L2, NOS3, P2RY1, P2RY6, MAPK1, MAPK3, MAPK9, PSD, PTGFR, SLCO2A1, TEK, TGM2, VIPR2,
AIMP2, GRAP2, AHSA1, P2RX2, ARHGEF12, RNF19A, POLDIP2, SGSM3, IMPACT, FNDC3B, DCLRE1B, GLCCI1, ATOH7, CDKN2B-AS1, ADCYAP1, AGTR2, AMD1, AMD1P2, ANGPT1, AQP9, RHOA, ARR3, BBS2, CXCR5, BMP4,
BRCA1, TSPO, CA2, CACNA1S, CASR, CAT, RUNX1T1, FLVCR2, CD36, CD38, CDKN2B, CDR1, AKR1C4, CHRM3, CHRNA4, CMD1B, CNTF, CRP, CCN2, CTNNB1, CXADR, CYP19A1, ACE, DCR, DHX15,
DLG2, DSP, EDNRA, EEF1B2P2, ELAVL1, ERG, ESR2, FOXC1, FOXC2, FXN, MTOR, GABPA, GEM, GLC1B, GLUL, GRIN2B, GSTT1, HDAC1, HIF1A, HLA-B, HSPD1, HTR2A, TNC, IFNA1, IFNA2,
IFNA13, IFNB1, IGF1, IGFBP7, CXCL8, LAG3, LIMK1, LTBP2, LUM, MEOX2, MMP1, MMP3, MMP9, MYH10, MYO10, NEUROG1, NGF, NHS, NOS2, NPY, NPPA, NPPC, P2RX1, P2RX3, P2RX4,
P2RX5, P2RX7, P2RY2, PBX1, ENPP2, PECAM1, ABCB1, PHEX, PIK3CA, PIK3CB, PIK3CD, PIK3CG, PITX2, PMM2, PTPA, PRKAR1A, WNK3, PTGER2, PTGER4, PTGS1, PTGS2, PTPN9, PTPRJ, PEX5, RLN2,
RPL41, CCL2, CCL4, CXCL6, CXCL12, SELP, SLC2A3, SLC6A2, SPARC, SPG7, SPINK1, SPP1, SRC, STC1, TGFB1I1, TGFBR3, THBS2, TPI1, TRPC5, PHLDA2, VAV2, VIP, BEST1, YWHAZ, ARHGEF5,
NR4A3, CDC7, RNGTT, TIMELESS, HAP1, P2RX6, RAB9BP1, CCL4L2, RBM19, NR1I3, DHRS9, TRIM13, ANGPTL7, ABCC4, PKDREJ, SPAG11B, VAV3, CCT7, TXNIP, RBPMS, FAF1, CHEK2, NT5C2, SMG1, GGA3,
PLA2G15, HAVCR1, LAT, DKK3, IL17B, BHLHE22, TBK1, VSX1, IL20, SAMD12, HSPA14, MZB1, PLA1A, BEST2, PIWIL2, PACC1, FAR2, MBD5, ZKSCAN7, DPYSL5, GPR158, OVOL2, TRPV4, AGBL2, ADAMTS10,
SBF2, SESN2, PLXDC2, MVB12B, PKDCC, OLFM2, DBA2, NLRP3, FMNL2, OSCP1, BBS5, GPR119, SLC2A14, IZUMO1, NANOS2, MALAT1, CCL4L1, MIR143, STARD7, CXADRP1, SPAG11A, SFTPA1, CCR2, P2RX5-TAX1BP3, LOC107987479

UMLS: C0595921
